Organism: Homo sapiens
Source: Enrichr library DisGeNET
Set type: genes associated with a disease
Resource: https://www.disgenet.org

Genes (53):
- FKBP14 (FKBP prolyl isomerase 14)
- KIF1A (kinesin family member 1A)
- PNPT1 (polyribonucleotide nucleotidyltransferase 1)
- GCH1 (GTP cyclohydrolase 1)
- BMP4 (bone morphogenetic protein 4)
- PIGG (phosphatidylinositol glycan anchor biosynthesis class G (EMM blood group))
- TTN (titin)
- IGHMBP2 (immunoglobulin mu DNA binding protein 2)
- MYMK (myomaker, myoblast fusion factor)
- PEX11B (peroxisomal biogenesis factor 11 beta)
- LMNA (lamin A/C)
- SLC25A1 (solute carrier family 25 member 1)
- ITPA (inosine triphosphatase)
- B3GALNT2 (beta-1,3-N-acetylgalactosaminyltransferase 2)
- PEX3 (peroxisomal biogenesis factor 3)
- MTM1 (myotubularin 1)
- SPEG (striated muscle enriched protein kinase)
- AIFM1 (apoptosis inducing factor mitochondria associated 1)
- ZDHHC15 (zDHHC palmitoyltransferase 15)
- ZNHIT3 (zinc finger HIT-type containing 3)
- PEX19 (peroxisomal biogenesis factor 19)
- FKRP (fukutin related protein)
- TBCE (tubulin folding cofactor E)
- POMT2 (protein O-mannosyltransferase 2)
- DPM2 (dolichyl-phosphate mannosyltransferase subunit 2, regulatory)
- ABAT (4-aminobutyrate aminotransferase)
- PEX16 (peroxisomal biogenesis factor 16)
- B4GAT1 (beta-1,4-glucuronyltransferase 1)
- POMT1 (protein O-mannosyltransferase 1)
- MFF (mitochondrial fission factor)
- FKTN (fukutin)
- LMOD3 (leiomodin 3)
- TRIP4 (thyroid hormone receptor interactor 4)
- PEX1 (peroxisomal biogenesis factor 1)
- UBA1 (ubiquitin like modifier activating enzyme 1)
- LARGE1 (LARGE xylosyl- and glucuronyltransferase 1)
- PEX2 (peroxisomal biogenesis factor 2)
- POMGNT1 (protein O-linked mannose N-acetylglucosaminyltransferase 1 (beta 1,2-))
- CARS2 (cysteinyl-tRNA synthetase 2, mitochondrial)
- CCDC88A (coiled-coil and HOOK domain protein 88A)
- SLC25A12 (solute carrier family 25 member 12)
- PEX12 (peroxisomal biogenesis factor 12)
- TBCD (tubulin folding cofactor D)
- PEX10 (peroxisomal biogenesis factor 10)
- IBA57 (iron-sulfur cluster assembly factor IBA57)
- CCDC174 (coiled-coil domain containing 174)
- PEX26 (peroxisomal biogenesis factor 26)
- PEX14 (peroxisomal biogenesis factor 14)
- PEX5 (peroxisomal biogenesis factor 5)
- TTN-AS1 (TTN antisense RNA 1)
- RMND1 (required for meiotic nuclear division 1 homolog)
- PEX6 (peroxisomal biogenesis factor 6)
- PEX13 (peroxisomal biogenesis factor 13)

Gene list: Severe muscular hypotonia
